Set: embryonic stem cell line
Species: Homo sapiens
Database: Harmonizome dataset TISSUES Text-mining Tissue Protein Expression Evidence Scores
Set type: tissue
Association: protein-tissue associations from automated text-mining of biomedical literature
Measurement: association by text-mining

Genes (403):
NANOG, FUT4, FLI1, SOX2, EWSR1, CRIPTO, ALPG, ALPL, ALPP, FGF4, ZNF37A, NDUFS6, DPPA3, POU5F1, LEMD3, ECHDC2, GATA4, NES, ZNF264, MKRN2, POU5F1B, KCNG1, CHCHD2, FOXA2, TRIM4,
CEP170, GATA2, CEP41, PEG10, BMP4, KLHL10, MGA, ISL1, FOXN3, SOX17, PAX2, APOL6, TPBG, RASSF2, MYL2, GABRB3, HRAS, KLF4, STRADB, PKIB, IGF2R, ZG16, MYH6, HS6ST3, SOX1,
ECEL1, BMP2, SNRPN, TBX5, EEF1A1P6, GLB1, TUT4, RASSF10, CDYL, HES3, ACTB, ATP5F1C, HES4, DDOST, MYL12B, CECR2, ACTG1, CD99, MESP1, CDX2, GATA6, NEIL2, PHF11, MSH2, MYOCD,
DNAJA4, TAF7, TAF12, ASXL2, TP53, EEF1A1, TERT, GPM6B, TNNT2, PAX4, NODAL, NLGN4X, NKX2-5, DNMT1, RAD51, CELA3A, BPTF, TRPS1, HOXB4, ATP10A, FGF2, GDF3, HORMAD1, RUNX2, RAG2,
ESRRB, RARG, DND1, MEF2C, UTF1, SUV39H2, TDP2, TERF1, HES2, EXOSC10, GPAT4, ARSI, MAP3K3, SUV39H1, NKX2-2, GRB10, GSN, CXXC1, MNX1, PPP1R13B, STAT3, AKT1, WNT3A, NEIL3, PEG3,
GPM6A, GTF2IRD1, EN1, SELENOK, HS6ST2, PAX6, EED, DNMT3B, PARG, NEUROD1, IGF1R, SUZ12, PDCD2, MBNL2, CD34, FOXD3, AR, KLF13, ADGRL3, STK24, ERCC1, OTX1, GDF7, MYOD1, PCDH7,
ALMS1, ACTA2, NDN, HPRT1, DKK1, NR4A2, PITX3, PRM1, CUX2, AFP, UBE2L3, FGF1, TCF4, PRIMA1, ADGRE2, LMX1B, CDX4, TGFBR2, ZFP42, MSX2, SETD7, ITGA8, FERMT2, MAGEE1, THY1,
CENPC, SELENOH, PTGES, TH, SELENOM, IGF2, NANOS3, LEFTY2, OLIG2, LIFR, ZFR, ZFPM1, PFKL, FERMT1, SFRP2, GPC4, TGFB1, MIR26B, CDH1, CTHRC1, LMO2, DICER1, PHLDA2, MECOM, SHH,
MYH9, NTHL1, H3-7, KLF10, FGFR1, SEMA3B, CDH11, INS, H3-3A, H3-3B, GJA1, CETN2, PTP4A1, LOX, ADGRE1, NEUROG3, CD3D, SOX9, FOXA3, MAN2B1, GRID2, MTOR, MCPH1, DPPA4, MYOG,
PHB1, FSTL1, RUNX1, FGFR2, CYFIP2, CTNND2, FES, CYP1B1, BDP1, CASP3, TECR, UPF1, MYF6, MBD1, MDM2, GAS2L1, PMS2, TBX20, SGSH, SLC39A8, HEYL, MIXL1, CCNH, NNAT, LHX2,
MAPK10, IGF1, VEZF1, SRC, PAX7, DLX5, STK26, CDH2, PIK3R2, KRT19, HES1, DAXX, KRAS, SEMA3C, SLC67A1, PIK3R1, DNMT3A, MYL1, STAB1, CELF1, CDK4, CHFR, GATA3, SHB, BHLHE40,
INHBA, OSMR, ACVR1B, HOXA13, ACAN, SFRP5, UHRF1, PDGFB, CHRM2, S100P, ROCK2, THRA, STAB2, PREB, ROCK1P1, ROCK1, CYBB, GFAP, KLKB1, CSF1R, SPTA1, ADCY2, CHAT, KRT5, WFDC2,
KRT14, KRT8, GPI, CLTC, SOX5, SET, CEBPE, ABCC8, KCNJ11, PAX9, LCAT, SELENOS, P4HTM, PINX1, CASR, SLC2A2, ACRV1, MAFB, CDK7, IAPP, MYCL, ACOT1, FABP4, ERG, BMP7,
BMP8A, KRT18, UGCG, DAB2, ADCY9, NFE2L2, BMP6, PDCD4, IRF2, COL2A1, GLI3, TNNI3, CXCL14, IFNA2, PTPA, CD44, HBE1, JAK2, CYP1A1, TWIST1, MN1, TGFB2, CD19, DHFR, CD68,
IMMT, CDKN1B, HNF4A, AHR, JMJD6, SOST, IL2, ALPI, SP7, ITGAM, SEBOX, CTSA, RARB, NGFR, EIF4G2, CTNND1, SSTR1, BAX, NTF3, GPX1, SKP2, GSS, ADIPOR2, CDH5, GSTA3,
GSTA4, GSTA2, GSTA1, IARS1, RXRA, CDK2, FHIT, LATS1, JAG1, ADIPOR1, SRF, SYP, ENO2, MYD88, SSTR2, MAPK3, ACVR1C, TGM2, MAPK1, CTSL, BMPR1A, PAX5, GDNF, MGP, PTEN,
GSK3B, JUN, CDKN1A
